# TG(18:2(9Z,12Z)/16:0/18:4(6Z,9Z,12Z,15Z))

Organism: Homo sapiens
Source: Harmonizome dataset HMDB Metabolites of Enzymes
Set type: metabolite
Association: protein-metabolite associations by manual literature curation
Measurement: association by literature curation

Genes (34):
APOA1, APOA4, APOA5, APOB, APOC3, APOE, CD36, CEL, CES1, CETP, CPT1A, CPT1B, CPT2, DGAT1, DGAT2, LIPA, LIPC, LIPE, LIPF, LIPG, LPL, MGLL, MOGAT1, MOGAT2, MOGAT3,
MTTP, P4HB, PLB1, PNLIP, PNLIPRP1, PNLIPRP2, PNPLA3, PNPLA4, SLC27A1

Link: http://www.hmdb.ca/metabolites/HMDB52435
